Organism: Homo sapiens
Source: GeneSigDB
Tissue: Uterine
Study organism: Human
Platform: affy_U133A
Source paper: PMID 16353136, Table41

Genes (27):
PLSCR1 GYS2 PDCD4 RRM2 TMPRSS11D MCM2 TMPRSS11E RHCG S100A7 SPP1 KLK7 PPL ISG15 SPRR3 FLG2 KRT13 KRT7 SPRR1A CELSR1 DTL PLOD2 HBA1 UPK1A TYMS IGFBP6
BNIP3 ALOX12B

Signature: Uterine_Wong05_28genes
Table IV. Differentially Expressed Genes in HPV-16 Infected and Non-HPV-16 HPV Infected Cervical Cancer Identified by U133A Oligonucleotide Arrays
